# polytene chromosome (GO:0005700)

Organism: Homo sapiens
Source: miEAA, GO Annotations indirect mature

microRNAs (39):
hsa-miR-1255a, hsa-miR-1255b-5p, hsa-miR-127-3p, hsa-miR-1297, hsa-miR-155-5p, hsa-miR-186-5p, hsa-miR-1914-3p, hsa-miR-193b-3p, hsa-miR-194-5p, hsa-miR-214-3p, hsa-miR-218-5p, hsa-miR-26a-5p, hsa-miR-26b-5p, hsa-miR-3165, hsa-miR-3184-5p, hsa-miR-3619-5p, hsa-miR-363-5p, hsa-miR-3691-5p, hsa-miR-375-3p, hsa-miR-3978, hsa-miR-423-5p, hsa-miR-4261, hsa-miR-4465, hsa-miR-4530, hsa-miR-4716-3p,
hsa-miR-4764-5p, hsa-miR-502-5p, hsa-miR-5194, hsa-miR-6165, hsa-miR-649, hsa-miR-6716-5p, hsa-miR-6734-5p, hsa-miR-6738-5p, hsa-miR-6745, hsa-miR-6794-5p, hsa-miR-6813-3p, hsa-miR-6835-5p, hsa-miR-7-5p, hsa-miR-761
